Organism: Gallus gallus
Source: Gene Ontology annotations
Aspect: biological process
Evidence codes: IBA biological aspect of ancestor; IEA electronic annotation

Genes annotated directly (1):
- CASP7 (caspase 7): involved in, IBA; IEA

Genes annotated directly: involved in, IEA (9):
CASP3, CASP8, CECR2, CIDEC, CTSD, NFKBIZ, NPR2, STK24, TAOK1

Further genes annotated to more specific terms (19):
ACVR1C, CASP6, CDK5RAP3, DFFB, DICER1, DNASE1L3, DNASE2B, ENDOG, ERN2, EXOG, PLSCR1, REL, TOP2A, TRPC5, VPS54, XKR4, XKR6, XKR7, XKR8

GO term: execution phase of apoptosis
A stage of the apoptotic process that starts with the controlled breakdown of the cell through the action of effector caspases or other effector molecules (e.g. cathepsins, calpains etc.). Key steps of the execution phase are rounding-up of the cell, retraction of pseudopodes, reduction of cellular volume (pyknosis), chromatin condensation, nuclear fragmentation (karyorrhexis), plasma membrane blebbing and fragmentation of the cell into apoptotic bodies. When the execution phase is completed, the cell has died.
Identifier: GO:0097194
Synonyms: execution phase of apoptotic process
Parent terms: is a cellular process; part of apoptotic process
Child terms with annotated genes: cellular component disassembly involved in execution phase of apoptosis (13); phosphatidylserine exposure on apoptotic cell surface (6)
